Organism: Rattus norvegicus
Source: Reactome, Enrichment Map gene sets
Note: members projected from human orthologs

Genes (6):
Ccnb1, Ccnb2, Ccnb2-ps2, Cdk1, Nek9, Plk1

Pathway: Activation of NIMA Kinases NEK9, NEK6, NEK7
Identifier: R-RNO-2980767.1
